Organism: Saccharomyces cerevisiae S288C
Source: Saccharomyces Genome Database phenotype annotations

Genes whose perturbation gives this phenotype (16):
- ACC1 (acetyl-CoA carboxylase ACC1): unspecified, classical genetics PMID:6108218
- ALE1 (lysophospholipid acyltransferase): null, classical genetics PMID:17890783
- BPL1 (biotin--): unspecified, classical genetics PMID:6108218
- COX15 (Cox15p): null, classical genetics, cytochrome c oxidase activity in absent in mitochondria of the null mutant relative to wt PMID:42001949
- FDC1 (putative phenylacrylic acid decarboxylase FDC1): reduction of function, classical genetics, Glu285 is catalytic residue PMID:25862228
- GRX5 (monothiol glutaredoxin GRX5): repressible, classical genetics, practically no Aco1p aconitase activity detected in mitochondria after repression, due to deficiency PMID:40074084
- HEM1 (5-aminolevulinate synthase): unspecified, classical genetics, media supplemented with ergosterol and Tween 80 PMID:323256
- HEM2 (porphobilinogen synthase HEM2): unspecified, classical genetics, media supplemented with ergosterol and Tween 80, or heme PMID:323256
- HEM4 (uroporphyrinogen-III synthase HEM4): conditional, classical genetics, permissive temperature (30°C) PMID:5943431
- HSP60 (chaperone ATPase HSP60): conditional, classical genetics, elevated temperature (37°C) PMID:1978929
- IBA57 (Iba57p): null, classical genetics PMID:18086897; null, classical genetics, activity of ETC complex II is fully inhibited; similar results for complex III and IV PMID:29343425; null, classical genetics, activity of cis-aconitase is almost completely abolished PMID:29343425
- ISA1 (Fe-binding Fe/S cluster assembly protein ISA1): repressible, classical genetics, Aco1p aconitase activity is virtually undetectable in mitochondria after repression, due to deficien PMID:40074084
- PET117 (Pet117p): null, classical genetics, devoid of mitochondrial cytochrome C oxidase (complex IV) activity; similar result observed in the S PMID:27998984
- PTC6 (type 2C protein phosphatase PTC6): null, classical genetics PMID:18180296
- RIP1 (ubiquinol--cytochrome-c reductase catalytic subunit RIP1): null, classical genetics, activity of ETC complex II is fully inhibited; similar results for complex III and IV PMID:29343425
- UNG1 (uracil-DNA glycosylase): reduction of function, classical genetics PMID:3519585

Phenotype: protein activity: absent
The enzymatic or other activity of a protein.
